Organism: Homo sapiens
Source: Alliance of Genome Resources disease annotations
Evidence codes: IAGP association of genotype and phenotype; IDA direct assay

Associated genes (1):
- CD40LG: implicated, IAGP PMID:17553565; IAGP PMID:15358621; IAGP PMID:16508335; 2 more

Further genes annotated to more specific terms (1):
IKBKG

Disease: CD40 ligand deficiency
A combined T cell and B cell immunodeficiency that is a X-linked immunodeficiency with hyperimmunoglobulin M (XHIM) affecting isotype switching and is caused by the absence of CD40 ligand which is normally expressed on activated CD4+ T cells. Individuals with this mutation are unable to switch from IgM to IgG, IgA and IgE.
Identifier: DOID:0060022
Synonyms: HIGM1; HIGM1 syndrome; HIGM1 syndromes; HIGMX-1; hyper-IgM immunodeficiency syndrome, type 1; Hyper IgM Syndrome 1
Parent terms: is a X-linked recessive disease; is a hyperimmunoglobulin syndrome; is a combined T cell and B cell immunodeficiency
Child terms with annotated genes: ectodermal dysplasia and immunodeficiency 1 (1)
